immune complex clearance
Gallus gallus, Gene Ontology annotations

A process directed at removing immune complexes from the body. Immune complexes are clusters of antibodies bound to antigen, to which complement may also be fixed, and which may precipitate or remain in solution.

Identifier: GO:0002434
Parent terms: is a immune effector process
Aspect: biological process
Evidence codes: IEA electronic annotation

Genes annotated directly (1):
- CLU (clusterin): involved in, IEA
